Curated Gene Ontology annotations of one organism
Evidence codes: IDA direct assay; ISS sequence or structural similarity

extracellular region (cellular component, GO:0005576)
- P83059 (Kininogen-2): located in, IDA PMID:12217414
- BLP8-BH9 (Bombinin-like peptides): located in, IDA PMID:29098406
- grp (Gastrin-releasing peptide): located in, ISS

secretory granule lumen (cellular component, GO:0034774)
- grp: located in, ISS

cytolysis in another organism (biological process, GO:0051715)
- BLP8-BH9: involved in, IDA in interaction with taxon 9606 PMID:29098406

defense response (biological process, GO:0006952)
- P83059: involved in, IDA PMID:12217414

defense response to Gram-negative bacterium (biological process, GO:0050829)
- BLP8-BH9: NOT involved in, IDA in interaction with taxon 562 PMID:29098406; involved in, IDA in interaction with taxon 562 PMID:29098406

defense response to Gram-positive bacterium (biological process, GO:0050830)
- BLP8-BH9: NOT involved in, IDA in interaction with taxon 1280 PMID:29098406; involved in, IDA in interaction with taxon 1280 PMID:29098406

defense response to fungus (biological process, GO:0050832)
- BLP8-BH9: NOT involved in, IDA in interaction with taxon 5476 PMID:29098406; involved in, IDA in interaction with taxon 5476 PMID:29098406

killing of cells of another organism (biological process, GO:0031640)
- BLP8-BH9: involved in, IDA in interaction with taxon 1280 PMID:29098406; involved in, IDA in interaction with taxon 5476 PMID:29098406; involved in, IDA in interaction with taxon 562 PMID:29098406

negative regulation of blood pressure (biological process, GO:0045776)
- P83059: involved in, IDA PMID:12217414

positive regulation of peptide hormone secretion (biological process, GO:0090277)
- grp: involved in, ISS

positive regulation of phospholipase C-activating G protein-coupled receptor signaling pathway (biological process, GO:1900738)
- grp: involved in, ISS

positive regulation of smooth muscle contraction (biological process, GO:0045987)
- P83059: involved in, IDA PMID:12217414

Organism: Bombina orientalis
